Organism: Homo sapiens
Source: Harmonizome dataset DisGeNET Gene-Disease Associations
Set type: disease
Association: gene-disease associations curated from genetic association studies
Measurement: genetic association by data aggregation from genome-wide association and other genetic association studies

Genes (14):
AVPR1A, BAG3, BDNF, COMT, FLT4, HTR1B, HTR2A, MAOA, NOS1, PKD2L1, PRL, PTGER1, SPN, TPH1

Gene list: Impulsive Aggression
Link: https://www.disgenet.org/browser/0/1/0/C0858853
